Organism: Homo sapiens
Source: miEAA, NPInter mature

microRNAs (3):
- hsa-miR-3118
- hsa-miR-384
- hsa-miR-134-5p

microRNA set: NONHSAG013565
